# PIM3 (Pim-3 proto-oncogene, serine/threonine kinase)

Organism: Homo sapiens
Source: KEA3, The Kinase Library library
Content: substrates predicted from peptide-array kinase motifs

Predicted substrates (768):
ABI1, ABLIM1, ABLIM3, ACIN1, ACSS2, ACTR5, ADAM15, ADAM22, ADCYAP1R1, ADD3, ADGRG1, ADNP2, ADRA1B, ADRB1, AEBP2, AFDN, AFF2, AHNAK, AHNAK2, AKAP12, AKAP8, ALOX5, ALPK3, AMPH, ANKRD33B,
ANKS1A, ANO6, ANP32A, APC, APOBR, APTX, AR, ARFGEF3, ARHGAP11A, ARHGAP15, ARHGAP20, ARHGAP21, ARHGAP22, ARHGAP31, ARHGAP39, ARHGAP9, ARHGEF11, ARHGEF12, ARHGEF17, ARHGEF5, ARHGEF6, ARID1A, ATF7IP, ATL2, ATOSB,
ATP10D, ATP1A1, ATXN1, ATXN2, ATXN2L, AUTS2, BABAM1, BAD, BAIAP2L2, BAZ1A, BCL7A, BCOR, BCR, BEGAIN, BIN2, BIRC6, BIVM, BMI1, BMP2K, BOD1L1, BRCA1, BRD1, BRD2, BRD7, BTBD7,
BTK, BUD13, CAMSAP1, CAMSAP2, CAMSAP3, CARMIL1, CASKIN1, CASKIN2, CBX4, CBX8, CCDC120, CCDC61, CCDC80, CCDC9, CCNT1, CCNYL1, CCS, CCT8, CD44, CD74, CDC25A, CDC25B, CDC42BPA, CDC42SE1, CDCA2,
CDCA5, CDK11B, CDK13, CDKL5, CDKN2AIP, CENPA, CENPO, CEP128, CEP89, CGNL1, CHAMP1, CHD1, CHD4, CHD6, CHD8, CHERP, CIC, CIZ1, CKAP4, CLASP1, CLDN5, CLIC6, CNOT12, COMMD3-BMI1, CORO7,
CP, CRACD, CRACR2B, CRCP, CREBZF, CRTC2, CRY1, CRYBG1, CRYBG3, CTCF, CTDP1, CTDSPL2, CTR9, CUX1, DAAM2, DAGLA, DCUN1D4, DDRGK1, DDX10, DDX3X, DEF6, DENND4A, DENND5B, DEPDC5, DGAT1,
DGKZ, DHX57, DIDO1, DISP2, DIXDC1, DLC1, DLG5, DLGAP4, DMAP1, DMXL2, DNAJB14, DNAJC7, DOCK1, DOCK6, DOCK7, DRD4, DSG3, DSP, DVL3, DYNC1LI2, E4F1, EBAG9, ECD, EDC3, EEPD1,
EHBP1, EHBP1L1, EIF2AK3, EIF4B, EMG1, EPB41L4A, EPC1, EPS8, EPS8L2, EPS8L3, ERBIN, ESR1, ESR2, ETHE1, EVL, EXOC3L2, EXPH5, FAF1, FAM169A, FAM50A, FAM53B, FBLN2, FBXO41, FCHSD2, FGD5,
FHIP1B, FHOD3, FIP1L1, FKBP15, FLII, FLNA, FNBP1, FRMD4B, FRS2, FUS, FXYD3, GAB2, GARRE1, GAS2L1, GAS7, GATA1, GCH1, GIPC1, GIT1, GJA1, GLI1, GLI3, GLUL, GOLGA5, GOSR1,
GP1BA, GPATCH2, GPBP1, GPBP1L1, GPRIN1, GRIN1, GRIP2, GTF2F1, GTF3C1, GTSE1, H1-2, H1-3, H1-4, H2BC3, HASPIN, HBP1, HDAC4, HERC1, HEXD, HEXIM1, HEXIM2, HLA-A, HLCS, HNRNPA1, HNRNPC,
HNRNPCL1, HNRNPCL2, HNRNPCL3, HNRNPCL4, HNRNPK, HNRNPL, HNRNPU, HOXA5, HOXC10, HPS5, HSD17B11, HSH2D, HTATSF1, HUWE1, IER2, IER3, IFI16, IFT74, IKZF3, ILDR1, INAVA, INF2, ING5, IQGAP1, IRAG2,
IRF2BP2, IRS1, IRS2, IRX2, IRX5, ITCH, ITGB1BP1, ITPRID2, IWS1, KANK1, KANK3, KANSL1L, KAT7, KATNIP, KCNC4, KCNJ3, KCNN2, KCTD12, KDF1, KDM3A, KDM3B, KHDRBS1, KIAA0930, KIAA1328, KIAA1671,
KIF13B, KIF14, KIF16B, KIF1C, KIF23, KIF2A, KIF7, KLC4, KLF2, KLF4, KMT2A, KMT2B, KMT2D, KNOP1, KSR1, KSR2, LAG3, LARP1, LARP1B, LARP7, LCP2, LDB1, LIMCH1, LIMD1, LMF2,
LMNA, LMO7, LRCH3, LRFN4, LRP2, LRRC41, LRRFIP1, LRRFIP2, LSR, LTF, LYAR, LYSMD2, LYSMD4, MAGEA1, MAP1S, MAP2, MAP2K2, MAP3K3, MAP7D1, MAPT, MARK1, MARK4, MARVELD3, MAST1, MAST2,
MAST4, MCM9, MCOLN1, MCOLN2, MDC1, MDM2, MED1, MED14, MEN1, MEPCE, METTL22, METTL3, MEX3D, MICAL3, MIDEAS, MIER1, MIGA2, MIIP, MINK1, MISP, MKI67, MKRN2, MLLT3, MLLT6, MLPH,
MLXIPL, MN1, MORC3, MPHOSPH8, MPIG6B, MPLKIP, MSL2, MSN, MTUS1, MUC16, MVB12B, MVD, MVP, MYBBP1A, MYBPC1, MYCBP2, MYH14, MYH15, MYO1E, MYO1F, MYO5B, MYOF, NAA30, NCAPD2, NCAPD3,
NCBP1, NCF1, NCK2, NCKAP5L, NCOA6, NCOR1, NDC80, NDE1, NDRG1, NEDD9, NEO1, NET1, NEU3, NF1, NFATC2, NFATC3, NFIC, NFKBIA, NFX1, NGEF, NHLRC2, NHSL1, NIPBL, NKAP, NKRF,
NKTR, NLGN4X, NOP2, NOP56, NOS3, NPY2R, NR4A1, NR4A2, NR4A3, NSD3, NSRP1, NSUN2, NUCKS1, NUDT9, NUFIP2, NUMA1, NUMB, NUMBL, OBSCN, OCLN, ORAI1, OSBPL11, P3H3, PAG1, PAGE2,
PAK3, PAK4, PALLD, PALM2AKAP2, PARP10, PAXBP1, PCBP1, PCIF1, PCLO, PDCD4, PDE3A, PDE3B, PDE8A, PDE8B, PDLIM4, PDLIM5, PDS5A, PELI1, PEX1, PHC3, PHETA1, PHF2, PHF20, PHF20L1, PHF3,
PHF8, PHKA1, PHKA2, PHLDB1, PHLDB2, PHRF1, PI4KA, PIANP, PIN1, PIP5K1C, PITPNC1, PKD2, PLAA, PLCB3, PLCL2, PLEC, PLEKHA3, PLEKHA6, PLEKHG2, PLEKHH2, PLEKHM3, PLIN1, PLPP7, PLXDC2, PLXNB1,
PNN, POF1B, POLR3C, POM121, POM121C, PPFIBP1, PPIG, PPIP5K2, PPL, PPP1R12A, PPP1R12C, PPP1R18, PPP1R26, PPP2R5D, PRICKLE3, PRKAG2, PRKD1, PRM2, PROB1, PRPF38B, PRPF40A, PRR36, PRRC2A, PRRC2C, PRRT3,
PRUNE2, PUM1, PWWP2B, PYGO2, RAB25, RAB3IL1, RACGAP1, RALGAPA1, RAP1GAP, RAPGEF1, RARA, RARG, RASAL2, RASAL3, RASD2, RASL12, RBAK, RBBP6, RBM12, RBM12B, RBM15, RBM17, RBM27, RBM33, RBM34,
RBM5, RBM6, RBM8A, RCSD1, RECQL4, RECQL5, RELA, REM2, REPIN1, REPS1, RFX5, RFX7, RGS3, RHOA, RHOB, RICTOR, RLIM, RND3, RNF111, RNF168, RNF19A, RNF217, RNFT2, RPL13, RPL36A,
RPL36A-HNRNPH2, RPL36AL, RPP30, RPRD2, RPS6KA1, RPS6KA4, RREB1, RTKN, RTN4, SACK1G, SAFB2, SALL3, SAMM50, SAP30, SAP30L, SARM1, SART1, SASH1, SBSPON, SCAF1, SCAF11, SCAP, SCML4, SEC62, SECISBP2L,
SENP3, SERBP1, SETD2, SF1, SFSWAP, SGTA, SH2D5, SH3KBP1, SHE, SHROOM3, SIK2, SIN3A, SIPA1, SIPA1L1, SIPA1L3, SLA2, SLC18B1, SLC35F1, SLC4A1, SLC4A4, SLX4, SMCHD1, SMTN, SNIP1, SORBS2,
SORBS3, SOS1, SOX10, SOX9, SP100, SP3, SPICE1, SPIRE2, SPN, SPP2, SPRY2, SRGAP3, SRRM2, SRRM3, SRSF1, SRSF10, SRSF2, SRSF4, SSH2, SSTR5, STARD13, STARD8, STIM2, STK11IP, STX5,
STXBP5, SUFU, SUN2, SUPT16H, SYNPO, SYTL5, TACC2, TACSTD2, TAF15, TATDN2, TBC1D2B, TBC1D4, TCF12, TCF20, TCOF1, TERT, TGS1, THEMIS2, THOC2, THRAP3, THSD1, THUMPD1, TLE3, TMEM120B, TMEM131,
TMEM237, TMEM94, TMPO, TNRC6B, TOP2A, TOP2B, TPGS1, TPH1, TRHDE, TRIM24, TRIM29, TRIM33, TRPC6, TRPS1, TRRAP, TSC2, TSC22D2, TTN, TWIST1, UBA1, UBE2O, UBR5, UCK2, UCKL1, UHRF1,
URB1, URI1, USP34, USP42, USP6NL, UVRAG, UVSSA, VANGL1, VCP, VDR, VSIR, VWA5A, WBP1, WDR43, WDR44, WDR7, WDR74, WIPF2, WNK1, WRNIP1, WT1, XIRP1, YIPF1, YTHDC1, ZBTB11,
ZBTB41, ZC3H13, ZC3H18, ZC3H3, ZC3HAV1, ZCCHC17, ZDHHC5, ZEB1, ZEB2, ZFP28, ZFP36L2, ZFYVE19, ZFYVE26, ZFYVE28, ZKSCAN1, ZNF106, ZNF148, ZNF219, ZNF224, ZNF225, ZNF226, ZNF232, ZNF234, ZNF24, ZNF281,
ZNF316, ZNF444, ZNF446, ZNF460, ZNF518A, ZNF574, ZNF609, ZNF622, ZNF623, ZNF687, ZNF740, ZNF771, ZNF787, ZNF845, ZNF846, ZNRF2, ZSCAN5B, ZSWIM8
